Organism: Mus musculus
Source: Gene Ontology annotations
Aspect: biological process
Evidence codes: ISO sequence orthology

Genes annotated directly (2):
- Vapb (vesicle-associated membrane protein, associated protein B and C): involved in, ISO
- Stat1 (signal transducer and activator of transcription 1): involved in, ISO

GO term: negative regulation by virus of viral protein levels in host cell
Any process where the infecting virus reduces the levels of viral proteins in a cell.
Identifier: GO:0046725
Synonyms: down regulation of viral protein levels in host cell; down-regulation of viral protein levels in host cell; downregulation of viral protein levels in host cell; negative regulation of viral protein levels
Parent terms: is a regulation by virus of viral protein levels in host cell; is a negative regulation of viral process
